GO term: type 1 melanin-concentrating hormone receptor binding
Species: Sus scrofa
Database: Gene Ontology annotations
Description: Binding to a type 1 melanin-concentrating hormone receptor.
Identifier: GO:0031777
Parent terms: is a melanin-concentrating hormone receptor binding
Aspect: molecular function
Evidence codes: IBA biological aspect of ancestor

Genes annotated directly (1):
- PMCH (pro-melanin concentrating hormone): enables, IBA
